PMC7299312-pgen.1008601.s017.xlsx-Endo I DM DE association-Unnamed 12 DMPK
Homo sapiens, Enrichr library Rummagene kinases

Study: PMC7299312
Set type: gene sets mined from supplementary tables of open-access papers
Resource: https://rummagene.com/

Genes (12):
- GREB1 (growth regulating estrogen receptor binding 1)
- GNAS (GNAS complex locus)
- NOTCH4 (notch receptor 4)
- FARP1 (FERM, ARH/RhoGEF and pleckstrin domain protein 1)
- ARHGAP6 (Rho GTPase activating protein 6)
- SHROOM3 (shroom family member 3)
- NELL1 (neural EGFL like 1)
- SHANK2 (SH3 and multiple ankyrin repeat domains 2)
- SPAM1 (sperm adhesion molecule 1)
- ADGRB1 (adhesion G protein-coupled receptor B1)
- PCDHA2 (protocadherin alpha 2)
- TAT (tyrosine aminotransferase)
